# WIL2-NS

Organism: Homo sapiens
Source: Harmonizome dataset COSMIC Cell Line Gene Mutation Profiles
Set type: cell line
Association: gene-cell line associations by mutation of gene in cell line
Measurement: gene mutation by data aggregation

Spleen; B lymphocyte; hereditary spherocytosis cell line, established from a caucasion 5 year old male. The line was derived from the WIL-2 B cell line. (BRENDA Tissue and Enzyme Source Ontology, BTO_0001524)

Genes (550):
A2ML1, AAAS, ABCA4, ABCA8, ABCC11, ACOT8, ACTB, ADAM19, ADAMTS13, ADAMTS18, ADAMTS20, ADAMTS9, ADAMTSL2, ADCY5, ADGRA3, ADSS2, AGO2, AHNAK2, AKR1A1, AKR1D1, ALB, ALLC, ANKRD18A, ANKRD30A, ANKRD50,
ANKS1B, ANO1, ANXA13, ANXA2, APBB2, APOBEC3F, AQP7, ARAP1, ARFGAP3, ARHGAP11A, ARHGAP24, ARHGAP32, ARHGEF10, ARHGEF11, ARHGEF26, ARHGEF38, ARHGEF5, ARID5B, ARRDC4, ART1, ASPM, ATF7IP2, AVIL, B3GNT1, BACH2,
BAD, BBS2, BCAS2, BCL7A, BEGAIN, BICDL1, BMP10, BOD1L1, BPTF, C1QTNF7, CAMSAP3, CANX, CARMIL1, CASS4, CATSPERB, CATSPERT, CBLIF, CBX3, CCDC117, CCDC149, CCDC157, CCDC33, CCDC54, CCL4L2, CCP110,
CDH19, CDH23, CELSR1, CENPE, CEP164, CEP350, CEP97, CFAP44, CFDP1, CHPT1, CHRDL2, CHST13, CIITA, CLCN1, CLEC2B, CLUL1, CNBD1, CNN2, CNNM4, CNTN6, COG2, COL11A1, COL14A1, COL20A1, COL22A1,
COL6A2, COL7A1, CORO2A, COX16, CPN1, CRELD1, CRYBG3, CSMD1, CT62, CTCFL, CTNNA2, CTNND2, CUBN, CYP20A1, DAPP1, DAZL, DCAF4L2, DDX60L, DEFB132, DENND2A, DGKG, DHX29, DLGAP1, DNAH10, DNAH14,
DNAH17, DNAH2, DNAH3, DNAH5, DNAH8, DNAH9, DNAJC5, DNM1, DOCK6, DOP1B, DPP8, DSG1, DSP, DUS3L, EBF1, ECPAS, EEIG1, EIF3A, EIF3F, EIF4E, ELFN2, EPB41L3, EPHA7, EPHB1, EPHX2,
EPS8, ERBB3, EXOC3L1, EXOC5, EXOC6B, EXOSC10, F2RL2, F5, FAM171A1, FAM178B, FAM24B, FAM3C, FASN, FAT3, FILIP1, FLT1, FLT4, FMN2, FMO1, FOXD4L1, FREM1, FRMD1, GALNS, GALNT14, GDF6,
GKAP1, GOLGB1, GOLPH3L, GPATCH2L, GPR50, GPT, GRIN2B, H1-3, H1-4, H2AC11, H3C10, HAPLN3, HAS3, HAUS6, HDAC5, HEATR5A, HECTD2, HERC1, HES2, HES6, HEXB, HIF1A, HIP1R, HIVEP1, HNRNPA1P16,
HRNR, HSD17B1, HYDIN, HYI, IFIT2, IFT140, IGSF9B, IKBIP, INF2, INSR, ISG15, ITGA6, ITGA8, JAKMIP1, JPH3, KATNIP, KCNG4, KCNH8, KCNMA1, KCNS2, KIAA0825, KIAA1671, KIF13A, KIF19, KIF26B,
KLHL14, KLHL26, KLK6, KMT2C, KNDC1, KRAS, KRT16, KRT36, KRT6B, KRTAP4-8, LAMB2, LDLRAD3, LGALS9C, LGMN, LHFPL4, LILRA3, LIMA1, LRCH1, LRP2, LRP2BP, LRRC15, LRRC61, LRRIQ1, LRRN3, LSM11,
LTB4R2, LUZP1, MACF1, MADD, MAGEB18, MAGI1, MAGI2, MAML2, MAP1A, MAP3K13, MARCHF10, MASP1, MBOAT1, MED14, MEP1B, MFAP4, MFSD1, MGA, MKRN3, MLH3, MLLT6, MMP15, MMP16, MRPL45, MRPS15,
MSANTD4, MST1R, MTCL1, MTERF4, MTTP, MTUS2, MUC17, MUC21, MUC5AC, MUC5B, MUC6, MX2, MYCT1, MYH2, MYO15A, MYO18A, MYO5B, MYO5C, MYO9A, MZF1, NAV2, NBAS, NBEA, NCDN, NCOA4,
NCOR2, NDC1, NDUFS1, NEK7, NETO2, NEUROD6, NEUROG1, NF1, NFKB2, NIPAL4, NLRP14, NLRP3, NME7, NNMT, NPLOC4, NRIP1, NRP1, NTSR1, NUP107, OLFM4, OPA3, OPALIN, OPRPN, OR13C8, OR1L1,
OR4A15, OR4C3, OR4M2, OR5D18, OR8B4, OR8H1, OR9I1, OSBPL2, OTOGL, OXCT1, P4HB, PARP1, PATJ, PCDH15, PCGF3, PCLAF, PDE4D, PDE7B, PDILT, PDLIM1, PEBP4, PEG3, PGBD4, PGLYRP3, PHC3,
PHF20, PHLDB1, PIK3C2G, PKD1L3, PKD2L1, PKM, PLA2G4F, PLCB1, PLEKHG4B, PLIN4, PLIN5, PLOD2, PLXNB2, POGLUT3, POLR1E, PON2, POTED, POTEG, PPARGC1A, PPIH, PPIP5K2, PPP4R2, PRAMEF12, PRB2, PRDM1,
PRG2, PRICKLE1, PRKG2, PRPS1L1, PRRC2B, PRSS2, PSG3, PSMA2, PTPN3, PTPRC, PTPRH, PTPRK, PYGO1, RAD23B, RAD54L2, RAI1, RALGPS2, RANGAP1, RBM8A, RDX, RECK, RELN, RGS6, RHBDF1, RIMS3,
RIPK4, RNF152, RNF167, RNF169, RNF34, RNF4, ROBO2, RORC, RPE65, RPS13, RSPH1, RUSC2, RYR3, SACK1A, SAG, SAMD5, SCAP, SCFD1, SCN4A, SCN5A, SERPINB13, SETD1A, SETD2, SEZ6L, SF3B3,
SFMBT2, SFXN4, SH2D3C, SH3RF2, SIM2, SLC15A1, SLC16A2, SLC22A2, SLC25A46, SLC26A4, SLC28A2, SLC35F1, SLC37A3, SLC4A11, SLC4A7, SLC6A6, SLFN13, SLITRK6, SLX4, SNRNP200, SNRPN, SNTG2, SORCS1, SPATA7, SPDYE1,
SPEN, SPSB3, SPTBN1, SRSF7, SSPN, ST18, STARD3, STC2, SUSD6, SYNE2, SYNPO, SYT8, SYTL3, SYVN1, TACC1, TAS2R19, TAS2R41, TBC1D31, TCERG1L, TCHH, TEDDM1, TEKTL1, TEP1, TET1, TGM4,
THSD7B, TIGD2, TLCD1, TLE3, TLL1, TM9SF1, TMCO6, TMED8, TMEM132D, TMEM143, TMEM200A, TMX1, TNFRSF10A, TNNI3K, TOPBP1, TP53, TRAPPC10, TRIP11, TRO, TROAP, TRPC6, TRPV2, TRRAP, TSC22D4, TSSK1B,
TTC7B, TTN, TUT1, UBE3A, UBE4B, UGT2B7, UMOD, UNC5C, UNC79, UNKL, UPP1, USP10, VCX, VNN2, VPS18, VPS8, VWA8, WLS, WNK4, WNT9A, XDH, XIAP, XKRX, XRCC1, ZBTB48,
ZFP28, ZFP91, ZFP91-CNTF, ZIM2, ZIM3, ZKSCAN4, ZMYM6, ZNF184, ZNF19, ZNF215, ZNF292, ZNF320, ZNF383, ZNF384, ZNF407, ZNF415, ZNF426, ZNF648, ZNF649, ZNF658, ZNF700, ZNF729, ZNF788P, ZNF91, ZSCAN22
